Relations of Homo sapiens RAD17 in curated interaction databases, through Pathway Commons

RAD17 interacts with AGO2 (IntAct) [PMID 31514456]; ALK (IntAct/BioGRID) [PMID 14968112]; ASB6 (BioGRID) [PMID 33961781]; ATM (BioGRID/HPRD) [PMID 10608806, 11418864, 18344987]; ATR (BioGRID/HPRD) [PMID 10608806, 11418864, 14724280, 20424596, 23345434]; ATRIP (BioGRID) [PMID 15538388]; CBX6 (IntAct/BioGRID) [PMID 21282530]; CBX7 (IntAct/BioGRID) [PMID 21282530]; CCT8L2 (BioGRID) [PMID 33961781]; CDH1 (BioGRID) [PMID 20424596]; CFH (BioGRID) [PMID 34943047]; CIAO2A (BioGRID) [PMID 33961781]; CIB2 (BioGRID) [PMID 33961781]; CLSPN (BioGRID) [PMID 16885023, 21478680]; COPS7A (IntAct/BioGRID) [PMID 26496610]; CRYBB3 (BioGRID) [PMID 33961781]; D2HGDH (BioGRID) [PMID 33961781]; DCTN3 (BioGRID) [PMID 33961781]; DEF8 (BioGRID) [PMID 33961781]; DHFR (BioGRID) [PMID 33961781]; DNAI2 (BioGRID) [PMID 33961781]; EEF1AKMT2 (BioGRID) [PMID 33961781]; EEF1AKMT3 (BioGRID) [PMID 33961781]; EMC8 (BioGRID) [PMID 35271311]; FOXO3 (BioGRID) [PMID 18344987].
RAD17 interacts with FZR1 (IntAct) [PMID 20424596]; GLT8D1 (BioGRID) [PMID 35271311]; H2AX (BioGRID) [PMID 18344987]; HES6 (BioGRID) [PMID 33961781]; HNF4A (BIND) [PMID 14988562]; HNRNPCL2 (BioGRID) [PMID 33961781]; HNRNPU (IntAct/BioGRID) [PMID 30021884]; HUS1 (IntAct/BioGRID/HPRD) [PMID 10884395, 11907025, 12578958, 19535328, 26186194, 27387238 and 3 more]; INF2 (BioGRID) [PMID 33961781]; LGI1 (BioGRID) [PMID 33961781]; MACROH2A2 (BioGRID) [PMID 35271311]; MAGEA9 (BioGRID) [PMID 33961781]; MAGEA9B (BioGRID) [PMID 33961781]; MCM7 (BioGRID/HPRD) [PMID 15538388]; MRE11 (IntAct) [PMID 24534091]; NBN (IntAct) [PMID 24534091]; NFKBIB (BioGRID) [PMID 33961781]; NPAS1 (BioGRID) [PMID 33961781]; NPM1 (IntAct) [PMID 14968112]; NPRL2 (BioGRID) [PMID 33961781]; NPTN (BioGRID) [PMID 33961781]; PCNA (DIP) [PMID 12400013]; PIP (BioGRID) [PMID 33961781]; PLBD1 (BioGRID) [PMID 33961781]; PLEKHG7 (BioGRID) [PMID 33961781].
RAD17 interacts with POLE (BioGRID/HPRD) [PMID 14500819]; POLE2 (BioGRID) [PMID 14500819]; POLE3 (BioGRID) [PMID 14500819]; POLE4 (BioGRID) [PMID 14500819]; PPARD (BioGRID) [PMID 33961781]; PRKDC (BioGRID) [PMID 10608806]; PRKN (BioGRID) [PMID 35509820]; PRMT1 (BioGRID) [PMID 35271311]; PRMT6 (IntAct/BioGRID) [PMID 23455924]; PRNP (BioGRID) [PMID 36543142]; PSG11 (BioGRID) [PMID 33961781]; PSMC4 (BioGRID) [PMID 35271311]; PUS7 (BioGRID) [PMID 33961781]; QKI (BioGRID) [PMID 33961781]; RAB28 (BioGRID) [PMID 33961781]; RAD1 (BioGRID/HPRD) [PMID 10884395, 11418864, 11907025, 12578958, 19535328, 27387238 and 1 more]; RAD50 (IntAct) [PMID 24534091]; RAD9A (IntAct/BioGRID/HPRD) [PMID 10884395, 11572977, 11907025, 12578958, 14611806, 19535328 and 4 more]; RAD9B (BioGRID/HPRD) [PMID 14611806]; RFC1 (BioGRID) [PMID 12400013, 18245774]; RFC2 (IntAct/DIP/BioGRID/HPRD) [PMID 11907025, 14605214, 14624239, 28514442, 33961781, 35271311]; RFC3 (IntAct/DIP/BioGRID/HPRD) [PMID 11907025, 14605214, 14624239, 28514442, 33961781, 35271311]; RFC4 (IntAct/DIP/BioGRID/HPRD) [PMID 11907025, 12400013, 14605214, 14624239, 28514442, 33961781 and 1 more]; RFC5 (IntAct/DIP/BioGRID/HPRD) [PMID 11907025, 14605214, 14624239, 28514442, 33961781, 35271311]; RFXANK (BioGRID) [PMID 33961781].
RAD17 interacts with RPA1 (BioGRID) [PMID 20679368]; RPA2 (BioGRID) [PMID 20679368]; S100A6 (BioGRID) [PMID 33961781]; SENP3 (BioGRID) [PMID 33961781]; SNU13 (BioGRID/HPRD) [PMID 10593953]; SPART (BioGRID) [PMID 33961781]; SULT1C4 (BioGRID) [PMID 33961781]; SWSAP1 (BioGRID) [PMID 33961781]; TRIM35 (BioGRID) [PMID 33961781]; UBXN6 (BioGRID) [PMID 33961781]; USP20 (IntAct/BioGRID) [PMID 19615732, 24923443]; ZNG1B (BioGRID) [PMID 33961781]; ZNRD2 (BioGRID) [PMID 33961781].
RAD17 is in a complex with HUS1 (CORUM) [PMID 11572977, 12578958]; RAD1 (CORUM) [PMID 11572977, 12578958]; RAD9A (CORUM) [PMID 11572977, 12578958]; RFC2 (IntAct/CORUM) [PMID 11572977, 11907025, 12578958, 14624239, 14681455, 15952889 and 1 more]; RFC3 (IntAct/CORUM) [PMID 11572977, 11907025, 12578958, 14624239, 14681455, 15952889 and 1 more]; RFC4 (IntAct/CORUM) [PMID 11572977, 11907025, 12578958, 14624239, 14681455, 15952889 and 1 more]; RFC5 (IntAct/CORUM) [PMID 11572977, 11907025, 12578958, 14624239, 14681455, 15952889 and 1 more].